Gene list: pneumonia
Species: Homo sapiens
Database: Harmonizome dataset DISEASES Text-mining Gene-Disease Association Evidence Scores
Description: A lung disease that involves lung parenchyma or alveolar inflammation and abnormal alveolar filling with fluid (consolidation and exudation). It results from a variety of causes including infection with bacteria, viruses, fungi or parasites, and chemical or physical injury to the lungs. It is accompanied by fever, chills, cough, and difficulty in breathing. (Experimental Factor Ontology, EFO_0003106)
Set type: disease
Association: gene-disease associations from automated text-mining of biomedical literature
Measurement: association by text-mining

Genes (985):
CD4 CRP MUC1 TNF CD79A ALB SFTPD TREM1 HTRA3 IL1B SFTPC IL6 ATP12A ATP4A TLR2 TGFB1 MPO DHPS CXCL8 TLR4 SLC5A5 CCL3 CCL2 IL10 PPCS
SUMF2 FN1 MYD88 PDZD11 CXCL10 ELANE HSF4 ACE PI3 TNFRSF1B TEF CSF2 ICAM1 MTOR PIK3C2A ITGAM DHFR TLR5 SFTPB IL1A ABCA3 HMGB1 GYPA HLA-C F3
CD34 LTF F2 ALPG ALPP MMP12 ALPL PER1 PTAFR CABIN1 HPR HP IL2RA GOT2 SOD2 FLNC LBP SFTPA2 SFTPA1 GOT1 IL2 CSF3 IL5 CAT TNFRSF1A
MMP9 TMEM154 CXCL9 CCL13 MUC5B CD40LG PPP6R2 SERPINC1 SMUG1 TLR9 PROS2P LYZ IL4 STAT3 SERPINH1 CD68 MMP7 CXCR2 CXCL5 KAT8 AVP TF TSPO NHS PRF1
PLG NLRC4 CPN1 TOB1 CD19 CR1 IL1RN SMAD3 OR4F29 PRTN3 CXCL1 DECR1 EGFR CSAD CARD17P IRAK3 FTH1 CCN2 CARTPT NR4A1 ADA FTL C5AR1 POMC SLC10A1
AGER TTR OR10T2 CCR2 SCGB1A1 PER2 MMP8 HSPD1 IARS1 HRH2 SLPI IFNA1 THBD VIM LRBA EDNRA C3 HSPG2 CXCL2 TERT SMAD2 CCL17 CCR5 S100A9 ADM
MASP2 TIMP1 IL17A FCGR2A PHF20 BPI INS SERPINE1 NDUFS4 CD248 CXCR3 LCK MMP2 SELL TAC1 CFP TFPI MRC1 ELMOD2 ITGAL LY96 TLR3 BBS2 PLAU FGF7
ZNF17 BATF2 AHR FASLG GGT1 RNASE3 IL13 AGR3 PIGR DPEP1 NCAM1 BTK PRRC2A MBL2 JUN BCHE ACE2 PPP6R3 ZSCAN16 SMIM7 OR10Z1 CCL22 KSR1 PDGFB ST20
CCL5 NOD1 IL18 CXCL11 NDUFS7 CD86 NLRP3 NOS2 CLPP B4GALT5 NOP10 ERAS PTGS2 TNC DKC1 NAAA OR10R2 PIDD1 NELFCD THY1 OR10K1 AKT1 CASP3 IFI30 F8
NHP2 TLR6 RIGI OR10K2 CCL18 FAM120A RDH11 SH2D1A HBA2 CAMP S100A8 VCAM1 SELP HLA-A B2M DEFB1 POLB SELE DSCR4 RELA CYCS PLA2G1B CYBB CDH1 IFNB1
DPT GPX1 SERPINA1 NPPA NPW LRSAM1 STAT1 NOD2 NOX4 SEBOX LIPT1 EDN1 CD44 MB CXCR1 FGF2 CD6 PGF FBXL2 MAP2K3 PPL NFKBIA HARS1 GPX4 CD40
AARS1 ZKSCAN8 MMP1 TLR7 IFNG CP CDAN1 IFITM3 LCN2 GPX5 LEFTY1 SEPTIN1 B3GNT3 SYTL3 EEF1AKMT1 SAA1 SCRT1 POLK RAG1 FKBP4 HELLS CD5 HPS1 SOCS1 HLA-B
TP53 LTBP1 FOXP3 POLR3G CD33 CD69 CLPB MUCL1 SOD3 PPIG GLRA1 C11orf40 CD80 PLAT TOP3A CTSG BPIFA1 IFNL1 DNTT VEGFA CLEC7A F9 MX1 TBXT DEFB4A
CXCL12 TTN GGT2P LPAR2 CD7 THEM4 CFTR TARS2 CALCA PPP1R12A LARS1 OR6B2 CYLD IFNA2 LTA OLAH FCN2 MX2 NKX2-1 CAV1 IL23A ITGB6 BTNL2 KMT2A MAPK8
IRF3 LGALS9 MED27 AQP5 RETNLB CDIP1 SNRPD3 GYPC ANXA5 IDO1 ZBTB17 OAS1 CTSC NDUFS2 SPP1 PPT1 LGALS3 PTPRC CCL16 IGF1 DOCK8 POPDC3 ADAM8 MID2 ALK
PARP1 GAPDH CD3D TRIM37 IL1R1 B3GAT1 FBXL20 TINF2 CWC15 NPPB FAR1 TIRAP ZNF83 BIN3 RINL GRP DAND5 GUSB KLK3 ITGB2 SCARB2 LACTB ZNF354B TOMM5 TFRC
MPIG6B A1BG CD52 PLEKHB1 CD163 HLA-DRB1 ASPRV1 ARG1 C3AR1 ICAM3 CCN4 MS4A2 LDHAL6A LGALS7 VEGFD CNTNAP3 MAD2L2 CD55 AFP ACOT13 ANKS1A HAND1 RAC3 FBXW2 OAT
DLL1 IL15 RAG2 PLIN5 RAC1 CAPG IL33 PTEN HMOX1 CCL4 BKGD COL1A1 DDR1 COL1A2 SMAD7 ZMPSTE24 LDHB WAPL CSN1S1 ACO2 FOXF1 PILRB AEBP1 SLC5A7 LAP3
F2RL1 SCAF11 LAG3 CD36 ACP3 SRPX2 ANKRD27 PHB2 CCR7 FLNA RPL13 FBXO15 CYGB ASRGL1 CDSN ACRBP SLC52A3 JPT1 TLR1 JCHAIN BCS1L CD209 CD276 HBD SST
CRLS1 ZNF467 FGF1 PIGA LIPF TARS1 NCF4 SRPK3 GZMB GSN HLA-DMA CILK1 APEX1 CD38 KDM8 KRT19 CFAP74 AAAS CD1C COL3A1 TYMS TRAFD1 UBA52 RPL22 KLK15
RAB15 NCF1C MIF TNFSF10 DEFA1B DEFA1 LIG3 TMEM38A POLDIP3 MGAM LCLAT1 GNB1 FARSB CLC CD99 SCARB1 ART5 TRPM8 TGFB2 RUNX3 REG3G ARSI MCM8 ENO2 CDKN2A
CELA3B ANXA1 PRKACB CARD9 WASHC2C LTB4R PCLAF RPAIN LPAR1 IL3 MIR21 CHMP3 HYOU1 ADSL BOLL MARCO TXN CYP3A4 FCF1 STN1 SCNN1G DCLRE1C ANGPT2 TGFB3 DLD
CXCL17 MEFV RNASEH2A CD1D HRAS MRS2 CD59 ITGA4 CEACAM8 PER3 SPPL2C POLI NCF1 IL12B PROCR CLDN5 MDH1 NKX6-2 SELPLG NRAS LAMP1 PTHLH S100A4 USB1 SERPINB3
LDHA SIX2 CLEC4D ART1 GCG PPP1R14A XCL1 CAPS NCR3 CD83 OR13F1 ACTA2 MBTPS1 LCA10 IFNA17 ANKRD42 LRRC38 MAPKAPK2 FBXL19 NTS F7 LEP DHRS2 ART3 STING1
HBB WNT3A FBXO3 ACKR5 TLR8 CLEC4M XBP1 TNFRSF14 EEF1A1 SRC SP3 CCL21 DEFB103B DUOXA1 PANX1 COQ9 HADHB ETV2 ALOX5 S100A12 TRPM2 CDCA3 EEA1 DNAH8 HAS1
SLC7A2 TNNI3 MINK1 ENPP2 CBS B3GAT3 MGP PLAUR IRAK4 PTBP3 KRT8 CPM IFNL2 FUT4 CPSF3 ARHGAP17 PRG4 TJP1 CREM KRAS CALCR JAM3 MDGA2 ADGRE3 PPARGC1B
IGFBP5 BAX DPPA4 TNFRSF25 MIRLET7D AZU1 CYP21A2 AGO1 SRXN1 CCL19 CTSH CCL11 GCSH LY75 SHH REXO1L1P KRT18 RNASE2 VASN ING4 TRPV1 CDH2 SLC7A1 SLC7A6 PABPN1
FHOD1 FBN2 H2AC20 H2AC18 H2AC19 MLN CD151 ERCC8 ANO1 CTSK FOSL2 FIP1L1 IL4R TOLLIP SLC7A7 EPX PITX1 KEAP1 PACSIN1 GAA GSX1 F2RL3 WNT7B ARID3A FOLH1
ROMO1 LPAR4 NOX1 CLEC3A IFI44 CLEC2B WDR5 PTK2 HS6ST2 MPHOSPH9 IFT80 CLEC10A S100A6 HLA-DPB1 COPS2 CRIP1 HAVCR2 TPPP TMOD3 MRTFA GRHL2 HPS6 KREMEN1 PRKAG2 MKNK2
IL22RA2 RAET1E LCP1 LILRA6 COL4A6 STK17B CMA1 NALF2 DDAH1 RD3 SEMA6C CDKN2D POSTN NEIL3 HS6ST1 PSMB1 AGT ITGA2 CARD10 SAMD7 MYO1D TIMP4 KLK8 PDE6G CPVL
LOX SERPINB4 SNAI1 TADA3 COL6A3 TIMP2 CCDC39 BPGM ECM1 PGAM2 PNMA1 FHIT IGLV3-9 NDN MAP2K5 KLK11 ADGRE1 ZNF77 DEFA3 FOXA3 VCAN PHF1 DEFB104B GCOM1 OPTN
CCL7 TOMM40 DMBT1 PTGER2 PGAM1 TARBP2 CRCP CDKN1A H3-7 CD3G AKAP9 H3-3B H3-3A KLHL27 IGFBP3 NPC2 FLCN DAPK2 FGF10 CTSS PDE6D ADAM19 MYBL1 IL17RB TGFBR1
SMO HIPK2 TIMM13 CMKLR1 SEMA7A CTSB CYP20A1 ECE1 TPI1 NDUFB11 MIR210 YY1 TAGLN2 PSMB5 OAS2 MIR185 HDAC4 PRDX5 DKK4 GZMK NMNAT1 RTEL1 F2R TIGAR TMEM67
MMP25 IRF2 PLAAT4 ETHE1 CLDN3 MAP2K1 TRIM21 CRPPA CD53 CHI3L1 CNTFR CEACAM6 RAPGEF3 SPR AADAT ZFP36L1 TMEM51 SMURF1 DNM2 NBPF1 CCT2 KYAT1 GNPDA1 MACF1 CLDN4
MECP2 MAPK10 CLEC4E TNFRSF18 REV3L COL14A1 TP63 PTGER4 THBS1 RARRES2 MNX1 KCNAB2 MANBA CCR8 UNC119 PSMA7 SLC16A2 XDH ASPN FLT1 KLHL21 HSH2D FOXD3 KRT10 CD200
NIPBL CLDN1 LEMD3 ATXN3 FRS2 ADH5 RAB27A CLDN7 RNASEL HBZ KRT5 TPT1 CD74 BCL6 NT5C GPR135 IL12RB1 MAP2K2 ERBB3 IGLL5 ACHE GAST CYP27A1 PGLYRP1 PLOD1
ASCL1 CXCL14 WIPF2 CCR3 AJAP1 XPR1 TREM2 CA9 AGA KCNJ13 KLF6 GK PGM1 NAIP FPR1 KNTC1 NOVA2 SLC11A1 LYVE1 SPA17 BDNF CNDP1 NPHS1 AADACL3 CHD7
IGLV2-8 SLCO2A1 HES4 GZMA FCGR1A JAK3 RHCE PORCN NGF ALAD CD200R1 UBB CLCN6 TXNDC9 SV2B LDHAL6B HGF MYLK DUSP1 ATRX IRF1 CD47 STX2 IFNAR2 PTGIR
NOS1 DAXX RCAN1 CHIT1 UROD ACTB RIPK2 CCR1 HDAC9 SMURF2 HLTF TMBIM6 SERPINB1 KRT7 ITIH4 BMP4 COL4A5 PC SDC1 FZD2 ADO WNT1 PTBP1 NPTXR DNMT3B
DDIT3 SULF2 PTS OLFM4 SDC4 ACTG1 CD207 DCTD NPC1 ADAMTS9
